Set: GJD3
Species: Homo sapiens
Database: Harmonizome dataset Pathway Commons Protein-Protein Interactions
Description: gap junction protein, delta 3, 31.9kDa. This gene is a member of the large family of connexins that are required for the formation of gap junctions. Six connexin monomers form a hemichannel, or connexon, on the cell surface. This connexon can interact with a connexon from a neighboring cell, thus forming a channel linking the cytoplasm of the 2 cells. [provided by RefSeq, Jul 2008] (NCBI Entrez Gene Database, 125111)
Link: http://www.ncbi.nlm.nih.gov/gene/125111
Set type: interacting protein
Association: protein-protein associations from low-throughput or high-throughput protein-protein interaction data
Measurement: association by data aggregation

Genes (1):
TJP1
